Organism: Homo sapiens
Source: ChEA3 tissue library, pancreas
Content: genes co-expressed with the factor in samples of this tissue

Co-expressed genes (300):
MRGPRF MAB21L2 ACTG2 SYNPO2 DES MYH11 AOC3 CNN1 LMOD1 SPARCL1 SGCA ZCCHC24 HSPB7 CASQ2 HSPB6 CHRDL2 SYNM CPXM2 ADAMTS8 TNS1 ASB2 PLIN4 TACR2 POPDC2 MYLK
EMILIN1 SMOC2 DAAM2 NKX2-3 RGMA KANK2 C1R PPP1R12B MYOCD IRAG1 SMYD1 JPH2 PDE1A ANGPTL2 SMTN HMCN2 CDH5 SORBS1 SSC5D PLN FBXO32 CSRP1 NTN1 CRISPLD2 FBLN5
OGN ELN PODN CHRM2 SOD3 SH3RF3 PLA2G5 ZBTB47 LIMS2 ATP1A2 CCDC3 BOC SPON1 CHRNA3 ALDH1B1 PDZRN4 CSPG4 C4A CLEC14A ADGRA2 PRIMA1 FLNC TGFB1I1 GREM2 PHYHIP
PRELP ITPKB ITGA7 SCN4B SFRP4 ADAM33 RASD2 GPR17 FBXL22 NCS1 ENG SEMA3G GFPT2 VWF C1S MYL9 PSD IGHV1OR16-1 TIE1 ASPN PMP22 HAND2 AC093787.1 STON1 RP11-109L13.1
TBX2 RP11-368J22.2 THBS4 PGM5 IGFBP4 FBLN2 BNC2 DCN ACTA2 KLHL38 OAF TYRP1 COL6A2 COL14A1 SLITRK3 FLNA ACVRL1 LDB3 PIP5K1C MMP2 RSPO2 RSPO1 C11orf96 ABL1 CNTNAP1
TSPAN11 DPT SPSB1 SRF PDLIM3 CD93 PRRX1 MAPKAPK2 OLFML2B COL6A1 PCP4L1 OLFML1 DDR2 SLC2A4 PDZRN3 ITGA9 CALD1 LUM SCARF2 FAM20C GREM1 RSPO3 NXPH3 CDH11 NFIX
FILIP1 CPED1 PAMR1 CRTC3 GPR4 SCARA3 PLPP7 C1QTNF5 ANGPTL1 REREP2Y MEF2D CSDC2 ADCY5 HIC1 MCAM IGHV4-59 EPYC ANTXR1 RUSC2 EFCC1 TAGLN SGCD PGF TNXB ROBO4
A2M FIBIN EDNRB PLPPR2 KCNQ4 CYS1 HMCN1 SORBS3 LRIG1 ERLEC1P1 SYNPO SLC25A23 IL1R1 ZDHHC1 HLX SYNC DMPK RP4-576H24.5 TCF4 SLIT2 PLVAP CYBRD1 PLXNA4 FGF2 TNN
CHST2 PHC2 ZBTB4 DCLK2 RASIP1 HTRA3 ZNF423 SPON2 C7 MTSS2 BMPER ARL2BP PDGFRB RPS7P12 MMRN2 LIMS4 ARHGEF37 COL8A2 APLNR ATOH8 MASP1 HAND1 CACNA1H GLIS2 CYB5R3
PRDM6 TIMP3 SVIL RAB11FIP5 SOX18 ADORA2BP1 CALCRL SMIM3 ZNF503 S1PR1 MSRB3 SPEG ARHGAP1 LPP ESAM RP1-37N7.5 DCHS1 FBXL7 ARHGEF17 ZNF521 PYGM FMOD KDR ARID5A SACK1D
PPP1R12C PDLIM4 TCF21 RP11-557C9.1 CTD-2517O10.5 PCSK7 STUM COLEC11 MLXIP RPS17P14 OSBPL5 THY1 FOSL2 KRABD3 KB-1562D12.3 PCNAP1 PARVA NPR1 RUNX1 FERMT2 MEDAG FBXW4 SLC25A28 DACT1 MARK2P12
KCTD10 MTND4P8 PRELID3BP8 LDHAL6DP NRBP1 TNFSF12 SFRP2 RPL31P40 NUP210P3 SPRY2 RP11-781P14.3 SHISA3 EDNRA ALKAL2 ITGA5 IGFBP3 TSPAN18 RP11-872D17.8 THRA ZNF358 ROR2 SUSD2 RP11-767C4.1 MAP3K3 ELK3

Transcription factor: FOXF1 (forkhead box F1)
